# sensitive to dihydrocoumarin

Organism: Schizosaccharomyces pombe
Source: PomBase single-locus phenotype annotations

A phenotype observed in the vegetative growth phase of the life cycle in which cells show increased sensitivity to dihydrocoumarin. Cells stop growing (and may die) at a concentration of dihydrocoumarin that allows wild type cells to grow.

Genes whose perturbation gives this phenotype (9):
- ncRNA.1343 (ncRNA): ncRNA-1343delta (deletion, cell growth assay) PMID:34984977
- pek1 (MAP kinase kinase Pek1): pek1delta (deletion, cell growth assay) PMID:34984977
- mrc1 (claspin): mrc1delta (deletion, cell growth assay) PMID:34984977
- plb1 (lysophospholipase 1): plb1delta (deletion, cell growth assay) PMID:34984977
- mtg1 (GTPase Mtg1): mtg1delta (deletion, cell growth assay) PMID:34984977
- SPOM_SPNCRNA.941 (ncRNA): SPNCRNA.236delta145-922 (partial_nucleotide_deletion, cell growth assay) PMID:34984977
- rdl2 (thiosulfate sulfurtransferase Rdl2): rdl2delta (deletion, cell growth assay) PMID:34984977
- tpp1 (trehalose-6-phosphate phosphatase Tpp1): tpp1delta (deletion, cell growth assay) PMID:34984977
- SPOM_SPAC694.02 (DDL60-like DEAD/DEAH box helicase): SPAC694.02delta (deletion, cell growth assay) PMID:34984977

Identifier: FYPO:0007927
Synonyms: sensitive to dihydrocoumarin during vegetative growth
Parent terms: is a increased sensitivity to chemical during vegetative growth
